Organism: Homo sapiens
Source: Harmonizome dataset HMDB Metabolites of Enzymes
Set type: metabolite
Association: protein-metabolite associations by manual literature curation
Measurement: association by literature curation

Genes (34):
APOA1, APOA4, APOA5, APOB, APOC3, APOE, CD36, CEL, CES1, CETP, CPT1A, CPT1B, CPT2, DGAT1, DGAT2, LIPA, LIPC, LIPE, LIPF, LIPG, LPL, MGLL, MOGAT1, MOGAT2, MOGAT3,
MTTP, P4HB, PLB1, PNLIP, PNLIPRP1, PNLIPRP2, PNPLA3, PNPLA4, SLC27A1

Gene list: TG(20:3n6/20:1(11Z)/20:5(5Z,8Z,11Z,14Z,17Z))
Link: http://www.hmdb.ca/metabolites/HMDB53793
